Relations of Homo sapiens TRIM67 in curated interaction databases, through Pathway Commons (part 5 of 6)

TRIM67 interacts with PTDSS1 (BioGRID) [PMID 36215168]; PTDSS2 (BioGRID) [PMID 36215168]; PTGES2 (BioGRID) [PMID 36215168]; PTGES3 (BioGRID) [PMID 36215168]; PTGES3L-AARSD1 (BioGRID) [PMID 36215168]; PTGFRN (BioGRID) [PMID 36215168]; PTGR1 (BioGRID) [PMID 36215168]; PTGR2 (BioGRID) [PMID 36215168]; PTGR3 (BioGRID) [PMID 36215168]; PTK2 (BioGRID) [PMID 36215168]; PTK2B (BioGRID) [PMID 36215168]; PTK7 (BioGRID) [PMID 36215168]; PTMS (BioGRID) [PMID 36215168]; PTN (BioGRID) [PMID 36215168]; PTPA (BioGRID) [PMID 36215168]; PTPN1 (BioGRID) [PMID 36215168]; PTPN11 (BioGRID) [PMID 36215168]; PTPN12 (BioGRID) [PMID 36215168]; PTPN14 (BioGRID) [PMID 36215168]; PTPN2 (BioGRID) [PMID 36215168]; PTPN23 (BioGRID) [PMID 36215168]; PTPN9 (BioGRID) [PMID 36215168]; PTPRA (BioGRID) [PMID 36215168]; PTPRE (BioGRID) [PMID 36215168]; PTPRF (BioGRID) [PMID 36215168].
TRIM67 interacts with PTPRG (BioGRID) [PMID 36215168]; PTPRK (BioGRID) [PMID 36215168]; PTPRM (BioGRID) [PMID 36215168]; PTPRN (BioGRID) [PMID 36215168]; PTPRO (BioGRID) [PMID 36215168]; PTPRZ1 (BioGRID) [PMID 36215168]; PTRH1 (BioGRID) [PMID 36215168]; PTRH2 (BioGRID) [PMID 36215168]; PTX3 (BioGRID) [PMID 36215168]; PUF60 (BioGRID) [PMID 36215168]; PUM1 (BioGRID) [PMID 36215168]; PUM2 (BioGRID) [PMID 36215168]; PUM3 (BioGRID) [PMID 36215168]; PURA (BioGRID) [PMID 36215168]; PURB (BioGRID) [PMID 36215168]; PUS1 (BioGRID) [PMID 36215168]; PUS7 (BioGRID) [PMID 36215168]; PVR (BioGRID) [PMID 36215168]; PWP1 (BioGRID) [PMID 36215168]; PWP2 (BioGRID) [PMID 36215168]; PXDN (BioGRID) [PMID 36215168]; PXN (BioGRID) [PMID 36215168]; PYCR1 (BioGRID) [PMID 36215168]; PYCR2 (BioGRID) [PMID 36215168]; PYCR3 (BioGRID) [PMID 36215168].
TRIM67 interacts with PYGB (BioGRID) [PMID 36215168]; PYGL (BioGRID) [PMID 36215168]; PYGM (BioGRID) [PMID 36215168]; PYM1 (BioGRID) [PMID 36215168]; QARS1 (BioGRID) [PMID 36215168]; QDPR (BioGRID) [PMID 36215168]; QKI (BioGRID) [PMID 36215168]; QNG1 (BioGRID) [PMID 36215168]; QRICH1 (BioGRID) [PMID 36215168]; QRSL1 (BioGRID) [PMID 36215168]; QSOX1 (BioGRID) [PMID 36215168]; QSOX2 (BioGRID) [PMID 36215168]; QTRT1 (BioGRID) [PMID 36215168]; QTRT2 (BioGRID) [PMID 36215168]; RAB10 (BioGRID) [PMID 36215168]; RAB11A (BioGRID) [PMID 36215168]; RAB11B (BioGRID) [PMID 36215168]; RAB12 (BioGRID) [PMID 36215168]; RAB13 (BioGRID) [PMID 36215168]; RAB14 (BioGRID) [PMID 36215168]; RAB18 (BioGRID) [PMID 36215168]; RAB1A (BioGRID) [PMID 36215168]; RAB1B (BioGRID) [PMID 36215168]; RAB21 (BioGRID) [PMID 36215168]; RAB23 (BioGRID) [PMID 36215168].
TRIM67 interacts with RAB24 (BioGRID) [PMID 36215168]; RAB2A (BioGRID) [PMID 36215168]; RAB2B (BioGRID) [PMID 36215168]; RAB31 (BioGRID) [PMID 36215168]; RAB34 (BioGRID) [PMID 36215168]; RAB35 (BioGRID) [PMID 36215168]; RAB39B (BioGRID) [PMID 36215168]; RAB3B (BioGRID) [PMID 36215168]; RAB3GAP1 (BioGRID) [PMID 36215168]; RAB3GAP2 (BioGRID) [PMID 36215168]; RAB3IP (BioGRID) [PMID 36215168]; RAB4A (BioGRID) [PMID 36215168]; RAB4B (BioGRID) [PMID 36215168]; RAB5A (BioGRID) [PMID 36215168]; RAB5B (BioGRID) [PMID 36215168]; RAB5C (BioGRID) [PMID 36215168]; RAB6A (BioGRID) [PMID 36215168]; RAB7A (BioGRID) [PMID 36215168]; RAB8A (BioGRID) [PMID 36215168]; RAB8B (BioGRID) [PMID 36215168]; RAB9A (BioGRID) [PMID 36215168]; RABEP1 (BioGRID) [PMID 36215168]; RABEP2 (BioGRID) [PMID 36215168]; RABEPK (BioGRID) [PMID 36215168]; RABGAP1 (BioGRID) [PMID 36215168].
TRIM67 interacts with RABGAP1L (BioGRID) [PMID 36215168]; RABGEF1 (BioGRID) [PMID 36215168]; RABGGTA (BioGRID) [PMID 36215168]; RABGGTB (BioGRID) [PMID 36215168]; RABL3 (BioGRID) [PMID 36215168]; RABL6 (BioGRID) [PMID 36215168]; RAC1 (BioGRID) [PMID 36215168]; RAC2 (BioGRID) [PMID 36215168]; RACGAP1 (BioGRID) [PMID 36215168]; RACK1 (BioGRID) [PMID 36215168]; RAD21 (BioGRID) [PMID 36215168]; RAD23A (BioGRID) [PMID 36215168]; RAD23B (BioGRID) [PMID 36215168]; RAD50 (BioGRID) [PMID 36215168]; RAE1 (BioGRID) [PMID 36215168]; RAF1 (BioGRID) [PMID 36215168]; RAI14 (BioGRID) [PMID 36215168]; RALA (BioGRID) [PMID 36215168]; RALB (BioGRID) [PMID 36215168]; RALGAPA1 (BioGRID) [PMID 36215168]; RALGAPB (BioGRID) [PMID 36215168]; RALY (BioGRID) [PMID 36215168]; RAN (BioGRID) [PMID 36215168]; RANBP1 (BioGRID) [PMID 36215168]; RANBP2 (BioGRID) [PMID 36215168].
TRIM67 interacts with RANBP3 (BioGRID) [PMID 36215168]; RANBP6 (BioGRID) [PMID 36215168]; RANBP9 (BioGRID) [PMID 36215168]; RANGAP1 (BioGRID) [PMID 36215168]; RAP1A (BioGRID) [PMID 36215168]; RAP1B (BioGRID) [PMID 36215168]; RAP1GDS1 (BioGRID) [PMID 36215168]; RAPGEF1 (BioGRID) [PMID 36215168]; RAPGEF6 (BioGRID) [PMID 36215168]; RAPH1 (BioGRID) [PMID 36215168]; RARA (BioGRID) [PMID 36215168]; RARS1 (BioGRID) [PMID 36215168]; RARS2 (BioGRID) [PMID 36215168]; RASA1 (BioGRID) [PMID 36215168]; RASA3 (BioGRID) [PMID 36215168]; RASA4 (BioGRID) [PMID 36215168]; RASA4B (BioGRID) [PMID 36215168]; RASAL2 (BioGRID) [PMID 36215168]; RASSF1 (BioGRID) [PMID 36215168]; RASSF2 (BioGRID) [PMID 36215168]; RASSF8 (BioGRID) [PMID 36215168]; RAVER1 (BioGRID) [PMID 36215168]; RB1 (BioGRID) [PMID 36215168]; RB1CC1 (BioGRID) [PMID 36215168]; RBBP4 (BioGRID) [PMID 36215168].
TRIM67 interacts with RBBP5 (BioGRID) [PMID 36215168]; RBBP6 (BioGRID) [PMID 36215168]; RBBP7 (BioGRID) [PMID 36215168]; RBBP9 (BioGRID) [PMID 36215168]; RBCK1 (BioGRID) [PMID 36215168]; RBFOX1 (BioGRID) [PMID 36215168]; RBFOX2 (BioGRID) [PMID 36215168]; RBFOX3 (BioGRID) [PMID 36215168]; RBM10 (BioGRID) [PMID 36215168]; RBM12 (BioGRID) [PMID 36215168]; RBM12B (BioGRID) [PMID 36215168]; RBM14 (BioGRID) [PMID 36215168]; RBM15 (BioGRID) [PMID 36215168]; RBM15B (BioGRID) [PMID 36215168]; RBM17 (BioGRID) [PMID 36215168]; RBM19 (BioGRID) [PMID 36215168]; RBM22 (BioGRID) [PMID 36215168]; RBM23 (BioGRID) [PMID 36215168]; RBM25 (BioGRID) [PMID 36215168]; RBM26 (BioGRID) [PMID 36215168]; RBM27 (BioGRID) [PMID 36215168]; RBM28 (BioGRID) [PMID 36215168]; RBM33 (BioGRID) [PMID 36215168]; RBM34 (BioGRID) [PMID 36215168]; RBM39 (BioGRID) [PMID 36215168].
TRIM67 interacts with RBM4 (BioGRID) [PMID 36215168]; RBM42 (BioGRID) [PMID 36215168]; RBM4B (BioGRID) [PMID 36215168]; RBM5 (BioGRID) [PMID 36215168]; RBM6 (BioGRID) [PMID 36215168]; RBM8A (BioGRID) [PMID 36215168]; RBMX (BioGRID) [PMID 36215168]; RBMXL1 (BioGRID) [PMID 36215168]; RBPJ (BioGRID) [PMID 36215168]; RBX1 (BioGRID) [PMID 36215168]; RCC1 (BioGRID) [PMID 36215168]; RCC1L (BioGRID) [PMID 36215168]; RCC2 (BioGRID) [PMID 36215168]; RCL1 (BioGRID) [PMID 36215168]; RCN1 (BioGRID) [PMID 36215168]; RCN2 (BioGRID) [PMID 36215168]; RCOR1 (BioGRID) [PMID 36215168]; RDH10 (BioGRID) [PMID 36215168]; RDH11 (BioGRID) [PMID 36215168]; RDH14 (BioGRID) [PMID 36215168]; RDX (BioGRID) [PMID 36215168]; RECQL (BioGRID) [PMID 36215168]; REEP5 (BioGRID) [PMID 36215168]; REEP6 (BioGRID) [PMID 36215168]; RELA (BioGRID) [PMID 36215168].
TRIM67 interacts with RELCH (BioGRID) [PMID 36215168]; RELL1 (BioGRID) [PMID 36215168]; REPIN1 (BioGRID) [PMID 36215168]; REPS1 (BioGRID) [PMID 36215168]; RER1 (BioGRID) [PMID 36215168]; RET (BioGRID) [PMID 36215168]; RETREG1 (BioGRID) [PMID 36215168]; RETREG2 (BioGRID) [PMID 36215168]; RETREG3 (BioGRID) [PMID 36215168]; RETSAT (BioGRID) [PMID 36215168]; REXO2 (BioGRID) [PMID 36215168]; REXO4 (BioGRID) [PMID 36215168]; RFC1 (BioGRID) [PMID 36215168]; RFC2 (BioGRID) [PMID 36215168]; RFC3 (BioGRID) [PMID 36215168]; RFC4 (BioGRID) [PMID 36215168]; RFC5 (BioGRID) [PMID 36215168]; RFT1 (BioGRID) [PMID 36215168]; RFTN1 (BioGRID) [PMID 36215168]; RFX1 (BioGRID) [PMID 36215168]; RFX2 (BioGRID) [PMID 36215168]; RFX3 (BioGRID) [PMID 36215168]; RGL2 (BioGRID) [PMID 36215168]; RGS10 (BioGRID) [PMID 36215168]; RGS6 (BioGRID) [PMID 36215168].
TRIM67 interacts with RHBDD2 (BioGRID) [PMID 36215168]; RHEB (BioGRID) [PMID 36215168]; RHOA (BioGRID) [PMID 36215168]; RHOC (BioGRID) [PMID 36215168]; RHOG (BioGRID) [PMID 36215168]; RHOT1 (BioGRID) [PMID 36215168]; RHOT2 (BioGRID) [PMID 36215168]; RIC8A (BioGRID) [PMID 36215168]; RICTOR (BioGRID) [PMID 36215168]; RIDA (BioGRID) [PMID 36215168]; RIF1 (BioGRID) [PMID 36215168]; RIGI (BioGRID) [PMID 36215168]; RILPL1 (BioGRID) [PMID 36215168]; RIMOC1 (BioGRID) [PMID 36215168]; RIN1 (BioGRID) [PMID 36215168]; RING1 (BioGRID) [PMID 36215168]; RINT1 (BioGRID) [PMID 36215168]; RIPK1 (BioGRID) [PMID 36215168]; RIPOR1 (BioGRID) [PMID 36215168]; RMC1 (BioGRID) [PMID 36215168]; RMDN1 (BioGRID) [PMID 36215168]; RMDN3 (BioGRID) [PMID 36215168]; RNASEH2B (BioGRID) [PMID 36215168]; RNF14 (BioGRID) [PMID 36215168]; RNF2 (BioGRID) [PMID 36215168].
TRIM67 interacts with RNF20 (BioGRID) [PMID 36215168]; RNF213 (BioGRID) [PMID 36215168]; RNF214 (BioGRID) [PMID 36215168]; RNF25 (BioGRID) [PMID 36215168]; RNF31 (BioGRID) [PMID 36215168]; RNF40 (BioGRID) [PMID 36215168]; RNGTT (BioGRID) [PMID 36215168]; RNH1 (BioGRID) [PMID 36215168]; RNMT (BioGRID) [PMID 36215168]; RNPEP (BioGRID) [PMID 36215168]; RNPS1 (BioGRID) [PMID 36215168]; RO60 (BioGRID) [PMID 36215168]; ROBO1 (BioGRID) [PMID 36215168]; ROBO2 (BioGRID) [PMID 36215168]; ROCK1 (BioGRID) [PMID 36215168]; ROCK2 (BioGRID) [PMID 36215168]; RP2 (BioGRID) [PMID 36215168]; RPA1 (BioGRID) [PMID 36215168]; RPA2 (BioGRID) [PMID 36215168]; RPAP1 (BioGRID) [PMID 36215168]; RPAP3 (BioGRID) [PMID 36215168]; RPF2 (BioGRID) [PMID 36215168]; RPIA (BioGRID) [PMID 36215168]; RPL10 (BioGRID) [PMID 36215168]; RPL10A (BioGRID) [PMID 36215168].
TRIM67 interacts with RPL10L (BioGRID) [PMID 36215168]; RPL11 (BioGRID) [PMID 36215168]; RPL12 (BioGRID) [PMID 36215168]; RPL13 (BioGRID) [PMID 36215168]; RPL13A (BioGRID) [PMID 36215168]; RPL14 (BioGRID) [PMID 36215168]; RPL15 (BioGRID) [PMID 36215168]; RPL17 (BioGRID) [PMID 36215168]; RPL18 (BioGRID) [PMID 36215168]; RPL18A (BioGRID) [PMID 36215168]; RPL19 (BioGRID) [PMID 36215168]; RPL21 (BioGRID) [PMID 36215168]; RPL22 (BioGRID) [PMID 36215168]; RPL22L1 (BioGRID) [PMID 36215168]; RPL23 (BioGRID) [PMID 36215168]; RPL23A (BioGRID) [PMID 36215168]; RPL24 (BioGRID) [PMID 36215168]; RPL26 (BioGRID) [PMID 36215168]; RPL26L1 (BioGRID) [PMID 36215168]; RPL27 (BioGRID) [PMID 36215168]; RPL27A (BioGRID) [PMID 36215168]; RPL28 (BioGRID) [PMID 36215168]; RPL29 (BioGRID) [PMID 36215168]; RPL3 (BioGRID) [PMID 36215168]; RPL30 (BioGRID) [PMID 36215168].
TRIM67 interacts with RPL31 (BioGRID) [PMID 36215168]; RPL32 (BioGRID) [PMID 36215168]; RPL34 (BioGRID) [PMID 36215168]; RPL35 (BioGRID) [PMID 36215168]; RPL35A (BioGRID) [PMID 36215168]; RPL36 (BioGRID) [PMID 36215168]; RPL36A (BioGRID) [PMID 36215168]; RPL36A-HNRNPH2 (BioGRID) [PMID 36215168]; RPL36AL (BioGRID) [PMID 36215168]; RPL37A (BioGRID) [PMID 36215168]; RPL38 (BioGRID) [PMID 36215168]; RPL39 (BioGRID) [PMID 36215168]; RPL4 (BioGRID) [PMID 36215168]; RPL5 (BioGRID) [PMID 36215168]; RPL6 (BioGRID) [PMID 36215168]; RPL7 (BioGRID) [PMID 36215168]; RPL7A (BioGRID) [PMID 36215168]; RPL7L1 (BioGRID) [PMID 36215168]; RPL8 (BioGRID) [PMID 36215168]; RPL9 (BioGRID) [PMID 36215168]; RPL9P7 (BioGRID) [PMID 36215168]; RPL9P8 (BioGRID) [PMID 36215168]; RPLP0 (BioGRID) [PMID 36215168]; RPLP0P6 (BioGRID) [PMID 36215168]; RPLP1 (BioGRID) [PMID 36215168].
TRIM67 interacts with RPLP2 (BioGRID) [PMID 36215168]; RPN1 (BioGRID) [PMID 36215168]; RPN2 (BioGRID) [PMID 36215168]; RPP30 (BioGRID) [PMID 36215168]; RPP40 (BioGRID) [PMID 36215168]; RPRD1A (BioGRID) [PMID 36215168]; RPRD1B (BioGRID) [PMID 36215168]; RPRD2 (BioGRID) [PMID 36215168]; RPS10 (BioGRID) [PMID 36215168]; RPS10-NUDT3 (BioGRID) [PMID 36215168]; RPS10P5 (BioGRID) [PMID 36215168]; RPS11 (BioGRID) [PMID 33378226, 36215168]; RPS12 (BioGRID) [PMID 36215168]; RPS13 (BioGRID) [PMID 36215168]; RPS14 (BioGRID) [PMID 36215168]; RPS15 (BioGRID) [PMID 36215168]; RPS15A (BioGRID) [PMID 36215168]; RPS16 (BioGRID) [PMID 36215168]; RPS17 (BioGRID) [PMID 36215168]; RPS18 (BioGRID) [PMID 36215168]; RPS19 (BioGRID) [PMID 36215168]; RPS2 (BioGRID) [PMID 36215168]; RPS20 (BioGRID) [PMID 36215168]; RPS21 (BioGRID) [PMID 36215168]; RPS23 (BioGRID) [PMID 36215168].
TRIM67 interacts with RPS24 (BioGRID) [PMID 36215168]; RPS25 (BioGRID) [PMID 36215168]; RPS26 (BioGRID) [PMID 36215168]; RPS26P11 (BioGRID) [PMID 36215168]; RPS27 (BioGRID) [PMID 36215168]; RPS27A (BioGRID) [PMID 36215168]; RPS27L (BioGRID) [PMID 36215168]; RPS28 (BioGRID) [PMID 36215168]; RPS3 (BioGRID) [PMID 36215168]; RPS3A (BioGRID) [PMID 36215168]; RPS4X (BioGRID) [PMID 36215168]; RPS5 (BioGRID) [PMID 36215168]; RPS6 (BioGRID) [PMID 36215168]; RPS6KA1 (BioGRID) [PMID 36215168]; RPS6KA2 (BioGRID) [PMID 36215168]; RPS6KA3 (BioGRID) [PMID 36215168]; RPS6KA4 (BioGRID) [PMID 36215168]; RPS6KB1 (BioGRID) [PMID 36215168]; RPS7 (BioGRID) [PMID 36215168]; RPS8 (BioGRID) [PMID 36215168]; RPS9 (BioGRID) [PMID 36215168]; RPSA (BioGRID) [PMID 36215168]; RPTOR (BioGRID) [PMID 36215168]; RPUSD2 (BioGRID) [PMID 36215168]; RRAGA (BioGRID) [PMID 36215168].
TRIM67 interacts with RRAGB (BioGRID) [PMID 36215168]; RRAGC (BioGRID) [PMID 36215168]; RRAS (BioGRID) [PMID 36215168]; RRAS2 (BioGRID) [PMID 36215168]; RRBP1 (BioGRID) [PMID 36215168]; RRM1 (BioGRID) [PMID 36215168]; RRM2 (BioGRID) [PMID 36215168]; RRM2B (BioGRID) [PMID 36215168]; RRN3 (BioGRID) [PMID 36215168]; RRP1 (BioGRID) [PMID 36215168]; RRP12 (BioGRID) [PMID 36215168]; RRP1B (BioGRID) [PMID 36215168]; RRP8 (BioGRID) [PMID 36215168]; RRP9 (BioGRID) [PMID 36215168]; RRS1 (BioGRID) [PMID 36215168]; RSBN1L (BioGRID) [PMID 36215168]; RSF1 (BioGRID) [PMID 36215168]; RSL1D1 (BioGRID) [PMID 36215168]; RSPRY1 (BioGRID) [PMID 36215168]; RSU1 (BioGRID) [PMID 36215168]; RTCA (BioGRID) [PMID 36215168]; RTCB (BioGRID) [PMID 36215168]; RTF1 (BioGRID) [PMID 36215168]; RTF2 (BioGRID) [PMID 36215168]; RTL1 (BioGRID) [PMID 36215168].
TRIM67 interacts with RTN1 (BioGRID) [PMID 36215168]; RTN3 (BioGRID) [PMID 36215168]; RTN4 (BioGRID) [PMID 36215168]; RTN4IP1 (BioGRID) [PMID 36215168]; RTRAF (BioGRID) [PMID 36215168]; RUFY1 (BioGRID) [PMID 36215168]; RUFY2 (BioGRID) [PMID 36215168]; RUFY3 (BioGRID) [PMID 36215168]; RUSF1 (BioGRID) [PMID 36215168]; RUVBL1 (BioGRID) [PMID 36215168]; RUVBL2 (BioGRID) [PMID 36215168]; RXRB (BioGRID) [PMID 36215168]; RXRG (BioGRID) [PMID 36215168]; S100A10 (BioGRID) [PMID 36215168]; S100A11 (BioGRID) [PMID 36215168]; S100A16 (BioGRID) [PMID 36215168]; S100A2 (BioGRID) [PMID 36215168]; S100A6 (BioGRID) [PMID 36215168]; S100A8 (BioGRID) [PMID 36215168]; S100A9 (BioGRID) [PMID 36215168]; SAAL1 (BioGRID) [PMID 36215168]; SACM1L (BioGRID) [PMID 36215168]; SACS (BioGRID) [PMID 36215168]; SAE1 (BioGRID) [PMID 36215168]; SAFB (BioGRID) [PMID 36215168].
TRIM67 interacts with SAFB2 (BioGRID) [PMID 36215168]; SALL2 (BioGRID) [PMID 36215168]; SAMD4A (BioGRID) [PMID 36215168]; SAMD4B (BioGRID) [PMID 36215168]; SAMD9 (BioGRID) [PMID 36215168]; SAMD9L (BioGRID) [PMID 36215168]; SAMHD1 (BioGRID) [PMID 36215168]; SAMM50 (BioGRID) [PMID 36215168]; SAP18 (BioGRID) [PMID 36215168]; SAP30BP (BioGRID) [PMID 36215168]; SAR1A (BioGRID) [PMID 36215168]; SAR1B (BioGRID) [PMID 36215168]; SARM1 (BioGRID) [PMID 36215168]; SARNP (BioGRID) [PMID 36215168]; SARS1 (BioGRID) [PMID 36215168]; SARS2 (BioGRID) [PMID 36215168]; SART1 (BioGRID) [PMID 36215168]; SART3 (BioGRID) [PMID 36215168]; SATB1 (BioGRID) [PMID 36215168]; SATB2 (BioGRID) [PMID 36215168]; SBDS (BioGRID) [PMID 36215168]; SBF1 (BioGRID) [PMID 36215168]; SBNO1 (BioGRID) [PMID 36215168]; SCAF4 (BioGRID) [PMID 36215168]; SCAF8 (BioGRID) [PMID 36215168].
TRIM67 interacts with SCAI (BioGRID) [PMID 36215168]; SCAMP1 (BioGRID) [PMID 36215168]; SCAMP2 (BioGRID) [PMID 36215168]; SCAMP3 (BioGRID) [PMID 36215168]; SCAP (BioGRID) [PMID 36215168]; SCARB1 (BioGRID) [PMID 36215168]; SCARB2 (BioGRID) [PMID 36215168]; SCCPDH (BioGRID) [PMID 36215168]; SCD (BioGRID) [PMID 36215168]; SCD5 (BioGRID) [PMID 36215168]; SCFD1 (BioGRID) [PMID 36215168]; SCFD2 (BioGRID) [PMID 36215168]; SCG2 (BioGRID) [PMID 36215168]; SCLY (BioGRID) [PMID 36215168]; SCO1 (BioGRID) [PMID 36215168]; SCP2 (BioGRID) [PMID 36215168]; SCRIB (BioGRID) [PMID 36215168]; SCRN1 (BioGRID) [PMID 36215168]; SCRN2 (BioGRID) [PMID 36215168]; SCRN3 (BioGRID) [PMID 36215168]; SCYL1 (BioGRID) [PMID 36215168]; SCYL2 (BioGRID) [PMID 36215168]; SDC1 (BioGRID) [PMID 36215168]; SDCBP (BioGRID) [PMID 36215168]; SDF2 (BioGRID) [PMID 36215168].
TRIM67 interacts with SDF2L1 (BioGRID) [PMID 36215168]; SDF4 (BioGRID) [PMID 36215168]; SDHA (BioGRID) [PMID 36215168]; SDHAF2 (BioGRID) [PMID 36215168]; SDHB (BioGRID) [PMID 36215168]; SDR39U1 (BioGRID) [PMID 36215168]; SDSL (BioGRID) [PMID 36215168]; SEC11A (BioGRID) [PMID 36215168]; SEC13 (BioGRID) [PMID 36215168]; SEC14L1 (BioGRID) [PMID 36215168]; SEC14L2 (BioGRID) [PMID 36215168]; SEC16A (BioGRID) [PMID 36215168]; SEC22B (BioGRID) [PMID 36215168]; SEC23A (BioGRID) [PMID 36215168]; SEC23B (BioGRID) [PMID 36215168]; SEC23IP (BioGRID) [PMID 36215168]; SEC24A (BioGRID) [PMID 36215168]; SEC24B (BioGRID) [PMID 36215168]; SEC24C (BioGRID) [PMID 36215168]; SEC24D (BioGRID) [PMID 36215168]; SEC31A (BioGRID) [PMID 36215168]; SEC61A1 (BioGRID) [PMID 36215168]; SEC61A2 (BioGRID) [PMID 36215168]; SEC62 (BioGRID) [PMID 36215168]; SEC63 (BioGRID) [PMID 36215168].
TRIM67 interacts with SEH1L (BioGRID) [PMID 36215168]; SEL1L (BioGRID) [PMID 36215168]; SELENBP1 (BioGRID) [PMID 36215168]; SELENOI (BioGRID) [PMID 36215168]; SELENON (BioGRID) [PMID 36215168]; SELENOO (BioGRID) [PMID 36215168]; SEMA3A (BioGRID) [PMID 36215168]; SEMA3B (BioGRID) [PMID 36215168]; SENP3 (BioGRID) [PMID 36215168]; SENP3-EIF4A1 (BioGRID) [PMID 36215168]; SEPHS1 (BioGRID) [PMID 36215168]; SEPHS2 (BioGRID) [PMID 36215168]; SEPTIN10 (BioGRID) [PMID 36215168]; SEPTIN11 (BioGRID) [PMID 36215168]; SEPTIN2 (BioGRID) [PMID 36215168]; SEPTIN3 (BioGRID) [PMID 36215168]; SEPTIN5 (BioGRID) [PMID 36215168]; SEPTIN6 (BioGRID) [PMID 36215168]; SEPTIN7 (BioGRID) [PMID 36215168]; SEPTIN8 (BioGRID) [PMID 36215168]; SEPTIN9 (BioGRID) [PMID 36215168]; SERBP1 (BioGRID) [PMID 36215168]; SERINC1 (BioGRID) [PMID 36215168]; SERPINB12 (BioGRID) [PMID 36215168]; SERPINB3 (BioGRID) [PMID 36215168].
TRIM67 interacts with SERPINB6 (BioGRID) [PMID 36215168]; SERPINB7 (BioGRID) [PMID 36215168]; SERPINB8 (BioGRID) [PMID 36215168]; SERPINE1 (BioGRID) [PMID 36215168]; SERPINE2 (BioGRID) [PMID 36215168]; SERPINH1 (BioGRID) [PMID 36215168]; SESN2 (BioGRID) [PMID 36215168]; SET (BioGRID) [PMID 36215168]; SETD3 (BioGRID) [PMID 36215168]; SETDB1 (BioGRID) [PMID 36215168]; SETSIP (BioGRID) [PMID 36215168]; SEZ6L2 (BioGRID) [PMID 36215168]; SF1 (BioGRID) [PMID 36215168]; SF3A1 (BioGRID) [PMID 36215168]; SF3A2 (BioGRID) [PMID 36215168]; SF3A3 (BioGRID) [PMID 36215168]; SF3B1 (BioGRID) [PMID 36215168]; SF3B2 (BioGRID) [PMID 36215168]; SF3B3 (BioGRID) [PMID 36215168]; SF3B4 (BioGRID) [PMID 36215168]; SF3B6 (BioGRID) [PMID 36215168]; SFN (BioGRID) [PMID 36215168]; SFPQ (BioGRID) [PMID 36215168]; SFSWAP (BioGRID) [PMID 36215168]; SFXN1 (BioGRID) [PMID 36215168].
TRIM67 interacts with SFXN3 (BioGRID) [PMID 36215168]; SGPL1 (BioGRID) [PMID 36215168]; SGPP1 (BioGRID) [PMID 36215168]; SGSH (BioGRID) [PMID 36215168]; SGTA (BioGRID) [PMID 36215168]; SH3BGRL (BioGRID) [PMID 36215168]; SH3BGRL3 (BioGRID) [PMID 36215168]; SH3BP4 (BioGRID) [PMID 36215168]; SH3BP5 (BioGRID) [PMID 36215168]; SH3BP5L (BioGRID) [PMID 36215168]; SH3GL1 (BioGRID) [PMID 36215168]; SH3GLB1 (BioGRID) [PMID 36215168]; SH3GLB2 (BioGRID) [PMID 36215168]; SH3KBP1 (BioGRID) [PMID 36215168]; SH3PXD2B (BioGRID) [PMID 36215168]; SHC1 (BioGRID) [PMID 36215168]; SHCBP1 (BioGRID) [PMID 36215168]; SHISA4 (BioGRID) [PMID 36215168]; SHMT1 (BioGRID) [PMID 36215168]; SHMT2 (BioGRID) [PMID 36215168]; SHOC2 (BioGRID) [PMID 36215168]; SHPK (BioGRID) [PMID 36215168]; SHROOM2 (BioGRID) [PMID 36215168]; SHTN1 (BioGRID) [PMID 36215168]; SIAE (BioGRID) [PMID 36215168].
TRIM67 interacts with SIGMAR1 (BioGRID) [PMID 36215168]; SIK3 (BioGRID) [PMID 36215168]; SIL1 (BioGRID) [PMID 36215168]; SIN3A (BioGRID) [PMID 36215168]; SIN3B (BioGRID) [PMID 36215168]; SIPA1L1 (BioGRID) [PMID 33378226, 36215168]; SIPA1L2 (BioGRID) [PMID 36215168]; SIRPA (BioGRID) [PMID 36215168]; SIRPB1 (BioGRID) [PMID 36215168]; SIRT1 (BioGRID) [PMID 36215168]; SIRT3 (BioGRID) [PMID 36215168]; SIRT5 (BioGRID) [PMID 36215168]; SKIC2 (BioGRID) [PMID 36215168]; SKIC3 (BioGRID) [PMID 36215168]; SKIC8 (BioGRID) [PMID 36215168]; SKP1 (BioGRID) [PMID 36215168]; SLAIN2 (BioGRID) [PMID 36215168]; SLC12A2 (BioGRID) [PMID 36215168]; SLC12A4 (BioGRID) [PMID 36215168]; SLC12A9 (BioGRID) [PMID 36215168]; SLC16A1 (BioGRID) [PMID 36215168]; SLC19A1 (BioGRID) [PMID 36215168]; SLC1A3 (BioGRID) [PMID 36215168]; SLC1A4 (BioGRID) [PMID 36215168]; SLC1A5 (BioGRID) [PMID 36215168].
TRIM67 interacts with SLC25A1 (BioGRID) [PMID 36215168]; SLC25A10 (BioGRID) [PMID 36215168]; SLC25A11 (BioGRID) [PMID 36215168]; SLC25A12 (BioGRID) [PMID 36215168]; SLC25A13 (BioGRID) [PMID 36215168]; SLC25A17 (BioGRID) [PMID 36215168]; SLC25A18 (BioGRID) [PMID 36215168]; SLC25A22 (BioGRID) [PMID 36215168]; SLC25A25 (BioGRID) [PMID 36215168]; SLC25A3 (BioGRID) [PMID 36215168]; SLC25A4 (BioGRID) [PMID 36215168]; SLC25A5 (BioGRID) [PMID 36215168]; SLC25A6 (BioGRID) [PMID 36215168]; SLC27A1 (BioGRID) [PMID 36215168]; SLC27A3 (BioGRID) [PMID 36215168]; SLC27A4 (BioGRID) [PMID 36215168]; SLC29A1 (BioGRID) [PMID 36215168]; SLC2A1 (BioGRID) [PMID 36215168]; SLC2A13 (BioGRID) [PMID 36215168]; SLC2A14 (BioGRID) [PMID 36215168]; SLC2A3 (BioGRID) [PMID 36215168]; SLC2A6 (BioGRID) [PMID 36215168]; SLC30A1 (BioGRID) [PMID 36215168]; SLC30A9 (BioGRID) [PMID 36215168]; SLC33A1 (BioGRID) [PMID 36215168].
TRIM67 interacts with SLC35B2 (BioGRID) [PMID 36215168]; SLC35E1 (BioGRID) [PMID 36215168]; SLC38A1 (BioGRID) [PMID 36215168]; SLC38A2 (BioGRID) [PMID 36215168]; SLC39A14 (BioGRID) [PMID 36215168]; SLC39A7 (BioGRID) [PMID 36215168]; SLC3A2 (BioGRID) [PMID 36215168]; SLC41A3 (BioGRID) [PMID 36215168]; SLC44A2 (BioGRID) [PMID 36215168]; SLC4A1AP (BioGRID) [PMID 36215168]; SLC4A4 (BioGRID) [PMID 36215168]; SLC4A7 (BioGRID) [PMID 36215168]; SLC4A8 (BioGRID) [PMID 36215168]; SLC6A6 (BioGRID) [PMID 36215168]; SLC6A8 (BioGRID) [PMID 36215168]; SLC7A1 (BioGRID) [PMID 36215168]; SLC7A5 (BioGRID) [PMID 36215168]; SLC8A1 (BioGRID) [PMID 36215168]; SLIRP (BioGRID) [PMID 36215168]; SLIT1 (BioGRID) [PMID 36215168]; SLK (BioGRID) [PMID 36215168]; SLMAP (BioGRID) [PMID 36215168]; SLTM (BioGRID) [PMID 36215168]; SMAD2 (BioGRID) [PMID 36215168]; SMAD3 (BioGRID) [PMID 36215168].
TRIM67 interacts with SMAD4 (BioGRID) [PMID 36215168]; SMAD5 (BioGRID) [PMID 36215168]; SMAD9 (BioGRID) [PMID 36215168]; SMAP1 (BioGRID) [PMID 36215168]; SMAP2 (BioGRID) [PMID 36215168]; SMARCA1 (BioGRID) [PMID 36215168]; SMARCA2 (BioGRID) [PMID 36215168]; SMARCA4 (BioGRID) [PMID 36215168]; SMARCA5 (BioGRID) [PMID 36215168]; SMARCAD1 (BioGRID) [PMID 36215168]; SMARCAL1 (BioGRID) [PMID 36215168]; SMARCC1 (BioGRID) [PMID 36215168]; SMARCC2 (BioGRID) [PMID 36215168]; SMARCD1 (BioGRID) [PMID 36215168]; SMARCE1 (BioGRID) [PMID 36215168]; SMC1A (BioGRID) [PMID 36215168]; SMC2 (BioGRID) [PMID 36215168]; SMC3 (BioGRID) [PMID 36215168]; SMC4 (BioGRID) [PMID 36215168]; SMC5 (BioGRID) [PMID 36215168]; SMC6 (BioGRID) [PMID 36215168]; SMCHD1 (BioGRID) [PMID 36215168]; SMG1 (BioGRID) [PMID 36215168]; SMG5 (BioGRID) [PMID 36215168]; SMG8 (BioGRID) [PMID 36215168].
TRIM67 interacts with SMG9 (BioGRID) [PMID 36215168]; SMPD1 (BioGRID) [PMID 36215168]; SMPD4 (BioGRID) [PMID 36215168]; SMS (BioGRID) [PMID 36215168]; SMU1 (BioGRID) [PMID 36215168]; SMURF1 (BioGRID) [PMID 36215168]; SMURF2 (BioGRID) [PMID 36215168]; SMYD3 (BioGRID) [PMID 36215168]; SMYD5 (BioGRID) [PMID 36215168]; SND1 (BioGRID) [PMID 36215168]; SNRNP200 (BioGRID) [PMID 36215168]; SNRNP27 (BioGRID) [PMID 36215168]; SNRNP40 (BioGRID) [PMID 36215168]; SNRNP70 (BioGRID) [PMID 36215168]; SNRPA (BioGRID) [PMID 36215168]; SNRPA1 (BioGRID) [PMID 36215168]; SNRPB (BioGRID) [PMID 36215168]; SNRPB2 (BioGRID) [PMID 36215168]; SNRPD1 (BioGRID) [PMID 36215168]; SNRPD2 (BioGRID) [PMID 36215168]; SNRPD3 (BioGRID) [PMID 36215168]; SNRPE (BioGRID) [PMID 36215168]; SNRPF (BioGRID) [PMID 36215168]; SNRPG (BioGRID) [PMID 36215168]; SNRPGP15 (BioGRID) [PMID 36215168].
TRIM67 interacts with SNRPN (BioGRID) [PMID 36215168]; SNTA1 (BioGRID) [PMID 36215168]; SNTB2 (BioGRID) [PMID 36215168]; SNU13 (BioGRID) [PMID 36215168]; SNW1 (BioGRID) [PMID 36215168]; SNX1 (BioGRID) [PMID 36215168]; SNX12 (BioGRID) [PMID 36215168]; SNX14 (BioGRID) [PMID 36215168]; SNX15 (BioGRID) [PMID 36215168]; SNX17 (BioGRID) [PMID 36215168]; SNX18 (BioGRID) [PMID 36215168]; SNX19 (BioGRID) [PMID 36215168]; SNX2 (BioGRID) [PMID 36215168]; SNX21 (BioGRID) [PMID 36215168]; SNX25 (BioGRID) [PMID 36215168]; SNX27 (BioGRID) [PMID 36215168]; SNX3 (BioGRID) [PMID 36215168]; SNX33 (BioGRID) [PMID 36215168]; SNX4 (BioGRID) [PMID 36215168]; SNX5 (BioGRID) [PMID 36215168]; SNX6 (BioGRID) [PMID 36215168]; SNX8 (BioGRID) [PMID 36215168]; SNX9 (BioGRID) [PMID 36215168]; SOAT1 (BioGRID) [PMID 36215168]; SOD1 (BioGRID) [PMID 36215168].
TRIM67 interacts with SOD2 (BioGRID) [PMID 36215168]; SON (BioGRID) [PMID 36215168]; SORBS3 (BioGRID) [PMID 36215168]; SORD (BioGRID) [PMID 36215168]; SORL1 (BioGRID) [PMID 36215168]; SORT1 (BioGRID) [PMID 36215168]; SOS1 (BioGRID) [PMID 36215168]; SOX9 (BioGRID) [PMID 36215168]; SP1 (BioGRID) [PMID 36215168]; SP3 (BioGRID) [PMID 36215168]; SPAG5 (BioGRID) [PMID 36215168]; SPAG9 (BioGRID) [PMID 36215168]; SPARC (BioGRID) [PMID 36215168]; SPART (BioGRID) [PMID 36215168]; SPAST (BioGRID) [PMID 36215168]; SPATA20 (BioGRID) [PMID 36215168]; SPATS2 (BioGRID) [PMID 36215168]; SPATS2L (BioGRID) [PMID 36215168]; SPC25 (BioGRID) [PMID 36215168]; SPCS2 (BioGRID) [PMID 36215168]; SPCS3 (BioGRID) [PMID 36215168]; SPECC1 (BioGRID) [PMID 36215168]; SPECC1L (BioGRID) [PMID 36215168]; SPECC1L-ADORA2A (BioGRID) [PMID 36215168]; SPG7 (BioGRID) [PMID 36215168].
TRIM67 interacts with SPIRE1 (BioGRID) [PMID 36215168]; SPPL2A (BioGRID) [PMID 36215168]; SPR (BioGRID) [PMID 36215168]; SPRYD4 (BioGRID) [PMID 36215168]; SPTAN1 (BioGRID) [PMID 36215168]; SPTBN1 (BioGRID) [PMID 36215168]; SPTBN2 (BioGRID) [PMID 36215168]; SPTLC1 (BioGRID) [PMID 36215168]; SPTLC2 (BioGRID) [PMID 36215168]; SQLE (BioGRID) [PMID 36215168]; SQOR (BioGRID) [PMID 36215168]; SQSTM1 (BioGRID) [PMID 36215168]; SRBD1 (BioGRID) [PMID 36215168]; SRCAP (BioGRID) [PMID 36215168]; SREK1 (BioGRID) [PMID 36215168]; SRGAP1 (BioGRID) [PMID 36215168]; SRGAP2 (BioGRID) [PMID 36215168]; SRGAP2B (BioGRID) [PMID 36215168]; SRGAP2C (BioGRID) [PMID 36215168]; SRGAP3 (BioGRID) [PMID 36215168]; SRI (BioGRID) [PMID 36215168]; SRM (BioGRID) [PMID 36215168]; SRP14 (BioGRID) [PMID 36215168]; SRP19 (BioGRID) [PMID 36215168]; SRP54 (BioGRID) [PMID 36215168].
TRIM67 interacts with SRP68 (BioGRID) [PMID 36215168]; SRP72 (BioGRID) [PMID 36215168]; SRP9 (BioGRID) [PMID 36215168]; SRPK1 (BioGRID) [PMID 36215168]; SRPK2 (BioGRID) [PMID 36215168]; SRPRA (BioGRID) [PMID 36215168]; SRPRB (BioGRID) [PMID 36215168]; SRR (BioGRID) [PMID 36215168]; SRRM1 (BioGRID) [PMID 36215168]; SRRM2 (BioGRID) [PMID 36215168]; SRRT (BioGRID) [PMID 36215168]; SRSF1 (BioGRID) [PMID 36215168]; SRSF10 (BioGRID) [PMID 36215168]; SRSF11 (BioGRID) [PMID 36215168]; SRSF2 (BioGRID) [PMID 36215168]; SRSF3 (BioGRID) [PMID 36215168]; SRSF4 (BioGRID) [PMID 36215168]; SRSF5 (BioGRID) [PMID 36215168]; SRSF6 (BioGRID) [PMID 36215168]; SRSF7 (BioGRID) [PMID 36215168]; SRSF9 (BioGRID) [PMID 36215168]; SSB (BioGRID) [PMID 36215168]; SSBP1 (BioGRID) [PMID 36215168]; SSR1 (BioGRID) [PMID 36215168]; SSR3 (BioGRID) [PMID 36215168].
TRIM67 interacts with SSR4 (BioGRID) [PMID 36215168]; SSRP1 (BioGRID) [PMID 36215168]; ST13 (BioGRID) [PMID 36215168]; ST13P4 (BioGRID) [PMID 36215168]; ST13P5 (BioGRID) [PMID 36215168]; ST8SIA5 (BioGRID) [PMID 36215168]; STAG1 (BioGRID) [PMID 36215168]; STAG2 (BioGRID) [PMID 36215168]; STAM (BioGRID) [PMID 36215168]; STAM2 (BioGRID) [PMID 36215168]; STAMBP (BioGRID) [PMID 36215168]; STAMBPL1 (BioGRID) [PMID 36215168]; STAT1 (BioGRID) [PMID 36215168]; STAT2 (BioGRID) [PMID 36215168]; STAT3 (BioGRID) [PMID 36215168]; STAT5A (BioGRID) [PMID 36215168]; STAT5B (BioGRID) [PMID 36215168]; STAU1 (BioGRID) [PMID 36215168]; STAU2 (BioGRID) [PMID 36215168]; STEAP3 (BioGRID) [PMID 36215168]; STIM1 (BioGRID) [PMID 36215168]; STIP1 (BioGRID) [PMID 36215168]; STK10 (BioGRID) [PMID 36215168]; STK11IP (BioGRID) [PMID 36215168]; STK17A (BioGRID) [PMID 36215168].